regulation of intracellular steroid hormone receptor signaling pathway
Mus musculus, Gene Ontology annotations

Any process that modulates the frequency, rate or extent of the activity of any intracellular steroid hormone receptor signaling pathway.

Identifier: GO:0033143
Parent terms: is a regulation of intracellular signal transduction
Regulates: regulates nuclear receptor-mediated steroid hormone signaling pathway
Child terms with annotated genes: negative regulation of intracellular steroid hormone receptor signaling pathway (46); positive regulation of intracellular steroid hormone receptor signaling pathway (24); regulation of intracellular estrogen receptor signaling pathway (39); regulation of androgen receptor signaling pathway (31); regulation of nuclear receptor-mediated glucocorticoid signaling pathway (15)
Aspect: biological process
Evidence codes: IMP mutant phenotype; ISO sequence orthology

Genes annotated directly (2):
- Ghrhr (growth hormone releasing hormone receptor): acts upstream of or within, IMP PMID:10459853
- Gh (growth hormone): acts upstream of or within, ISO

Further genes annotated to more specific terms (89):
Dnaaf4, Sfrp1, Sirt1, Lbh, Crebrf, Rhoa, Trim68, Cry2, Psmc3ip, Pak1, Strn3, Cnot9, Vps18, Ube2i, Cyp7b1, Ncor1, Nr3c1, Uba5, Prmt2, Med1, Pias2, Ufsp2, Cry1, Vps11, Ar,
Smarca4, Zfp366, Cnot3, Srarp, Hmga2, Heyl, Thap11, Ufl1, Calr, Hdac1, Ppp5c, Kank2, Ep300, Usp26, Fshr, Tcf7l2, Ncoa3, Per1, Rnf14, Skp2, Cnot2, Hdac2, Safb2, Foxp1, Pten,
Hdac6, Pagr1a, Kmt2d, Ufm1, Trp63, Esr2, Cnot1, Bmal1, Rnf6, Wbp2, Dab2, Nr0b1, Tcf21, Phb1, Akap13, Foxa1, Lmo3, Parp1, Foxh1, Zbtb7a, Isl1, Ntrk2, Igf1, Ncor2, Lats1,
Ddx5, Bdnf, Phb2, Ddrgk1, Kdm5d, Carm1, Ncoa2, Shq1, Brca1, Nodal, Src, Park7, Clock, Cdk12
